GO0042271 susceptibility to natural killer cell mediated cytotoxicity
Mus musculus, miEAA, miRWalk GO mature

microRNAs (6):
mmu-miR-15a-5p, mmu-miR-16-5p, mmu-miR-17-5p, mmu-miR-181a-5p, mmu-miR-301b-3p, mmu-miR-7b-5p
